Morbilliform Drug Reaction
Homo sapiens, Enrichr library DisGeNET

Set type: genes associated with a disease
Resource: https://www.disgenet.org

Genes (19):
ALOX5, APOA1, APOC2, APOC3, C4B, CYP1A1, CYP2E1, FCER1A, HLA-B, HLA-DPB1, HLA-DQB1, IL18, IL4, IL5, KNG1, MPO, MTHFR, TAC1, TTR
